Organism: Homo sapiens
Source: KEA3, Cheng.KSIN library
Content: kinase-substrate interactions compiled by Cheng and colleagues

Substrates (27):
MBNL3, MDM4, SMAD4, H2AX, H2BC3, TNNI3, CAMKK1, MOB1B, STK38, AURKB, OTUD7B, PPP1R13L, MTA1, ABL1, PER1, COPS6, STK16, UHMK1, MDFI, NEUROD1, KLHL25, CRY1, RAD51, ZYX, TRIM24,
FOXO3, EIF4B

Kinase: STK4 (serine/threonine kinase 4)
